# corpus

Organism: Caenorhabditis elegans
Source: Alliance of Genome Resources curated wild-type expression

the first, anterior bulb of the pharynx.

Genes expressed here (6):
- inx-11 (Innexin;Innexin-11): (Nematoda Life Stage, in situ reporter) PMID:12064609
- mkk-4 (MAP kinase kinase mkk-4): (Nematoda Life Stage, in situ reporter) PMID:11733138
- ifc-2 (IF rod domain-containing protein;Intermediate Filament, C;Intermediate filament protein ifc-2): (Nematoda Life Stage, expression assay) PMID:29945901; (Nematoda Life Stage, expression assay) PMID:32081918; 1 more
- gon-14 (HAT C-terminal dimerization domain-containing protein): (Nematoda Life Stage, in situ reporter) PMID:15133127
- pha-2 (Homeobox protein HEX homolog pha-2): (L3 larva Ce, in situ reporter) PMID:22901814; (L1 larva Ce, in situ reporter) PMID:22901814
- pha-4 (Defective pharyngeal development protein 4): (L1 larva Ce, in situ reporter) PMID:22901814

Further genes annotated to more specific terms (239):
syg-1, glc-3, ent-2, dbl-1, glc-2, ilys-2, ceh-22, rig-3, ceh-88, eat-5, ace-3, inx-6, ceh-34, gcn-1, ced-3, egl-46, zag-1, ntc-1, flp-4, dkf-1, unc-47, rib-1, dop-3, tsp-17, lam-3,
ceh-100, sptf-3, slo-1, avr-15, ceh-82, sri-18, flp-15, pax-1, grd-13, F01F1.2, lin-41, myrf-1, inx-10, acc-1, rict-1, inx-7, nasp-1, ceh-41, pnc-1, ceh-89, ncx-8, npr-19, nlp-18, egl-17, ceh-79,
smoc-1, ptps-1, spp-12, inx-9, frpr-4, nsy-7, unc-17, ceh-38, exc-7, flp-18, gpla-1, C32F10.8, twk-46, mgl-1, egl-19, eat-2, anmt-2, ahr-1, plr-1, srab-4, aff-1, F08B12.4, sulp-3, gpa-1, fax-1,
gly-11, hmgr-1, unc-103, chs-2, ceh-30, tph-1, pezo-1, ceh-7, unc-8, sams-5, scd-2, ser-7, hst-3.1, mnm-2, npr-6, tyra-2, prdx-2, flp-13, ceh-18, ceh-58, ceh-14, ntr-1, tba-2, inx-1, unc-9,
tmc-1, ooc-5, ser-2, npr-22, ins-10, ten-1, nlp-19, hlh-29, bas-1, ric-19, gur-3, inx-3, trh-1, alr-1, pud-3, ent-1, C10C6.7, gfi-1, snpc-1.3, sng-1, inx-8, F41C3.8, qdpr-1, flp-34, myo-2,
rig-1, nlp-3, glt-4, inx-2, del-3, mig-10, gpa-16, cat-4, dop-4, sap-49, cdh-10, nlp-8, trhr-1, unc-7, cho-1, eat-20, rga-3, ceh-39, mod-5, ncam-1, ncx-2, sup-37, nfi-1, des-2, unc-86,
ace-4, pros-1, mpz-1, mgl-2, ceh-19, rig-6, lev-11, flp-6, srx-22, lite-1, F54C9.7, unc-59, ilys-1, eat-4, cyp-33E2, irx-1, ttx-3, del-7, pdfr-1, nlp-13, glr-7, ceh-28, gpa-18, ceh-54, lgc-38,
itr-1, flp-2, nhr-1, flp-5, egl-18, ref-1, aho-3, mrpl-44, W05B10.4, goa-1, mgl-3, glr-8, inx-5, his-9, ncs-1, dgn-1, idpp-15, ins-1, tbx-2, F44A2.5, sox-2, daf-12, inx-19, ceh-48, ceh-44,
cysl-1, pfk-1.1, nas-15, smf-2, cat-1, egl-36, nhr-63, ceh-45, npr-1, ser-4, hlh-3, cbs-1, ceh-32, ceh-21, ace-2, rig-5, odr-1, frpr-7, dkf-2, hlh-14, cam-1, inx-20, aqp-5, unc-32, zfh-2,
let-60, ckr-1, gar-3, nas-6, dop-5, ceh-74, srb-16, nas-3, dyn-1, flp-21, tat-2, abcf-3, K05B2.2, ceh-2

Identifier: WBbt:0003733
Parent terms: is a pharyngeal segment
Child terms with annotated genes: metacorpus (230); procorpus (68)
